Organism: Homo sapiens
Source: miEAA, KEGG mature

microRNAs (254):
hsa-let-7e-5p, hsa-miR-1-3p, hsa-miR-1178-3p, hsa-miR-1182, hsa-miR-1197, hsa-miR-1200, hsa-miR-122-5p, hsa-miR-1226-3p, hsa-miR-1237-3p, hsa-miR-124-3p, hsa-miR-1245a, hsa-miR-1248, hsa-miR-1250-3p, hsa-miR-1253, hsa-miR-125b-5p, hsa-miR-128-3p, hsa-miR-1285-3p, hsa-miR-1296-5p, hsa-miR-1299, hsa-miR-1301-3p, hsa-miR-130a-3p, hsa-miR-130b-3p, hsa-miR-133a-5p, hsa-miR-138-5p, hsa-miR-140-3p,
hsa-miR-142-3p, hsa-miR-143-5p, hsa-miR-144-3p, hsa-miR-1468-3p, hsa-miR-148a-3p, hsa-miR-148b-3p, hsa-miR-152-3p, hsa-miR-153-5p, hsa-miR-155-5p, hsa-miR-16-1-3p, hsa-miR-16-5p, hsa-miR-17-5p, hsa-miR-185-5p, hsa-miR-18a-3p, hsa-miR-1910-5p, hsa-miR-192-5p, hsa-miR-193a-5p, hsa-miR-1976, hsa-miR-19b-3p, hsa-miR-204-3p, hsa-miR-208a-3p, hsa-miR-208b-3p, hsa-miR-20a-5p, hsa-miR-21-5p, hsa-miR-2116-3p,
hsa-miR-215-3p, hsa-miR-215-5p, hsa-miR-216a-3p, hsa-miR-218-5p, hsa-miR-221-5p, hsa-miR-222-3p, hsa-miR-24-3p, hsa-miR-26a-1-3p, hsa-miR-26a-2-3p, hsa-miR-26b-5p, hsa-miR-27a-3p, hsa-miR-27b-3p, hsa-miR-3074-5p, hsa-miR-30a-5p, hsa-miR-30c-5p, hsa-miR-30e-3p, hsa-miR-3120-5p, hsa-miR-3124-3p, hsa-miR-3127-3p, hsa-miR-3150b-3p, hsa-miR-3179, hsa-miR-3187-3p, hsa-miR-3187-5p, hsa-miR-3192-5p, hsa-miR-3194-3p,
hsa-miR-32-5p, hsa-miR-3202, hsa-miR-320a-3p, hsa-miR-326, hsa-miR-329-3p, hsa-miR-330-5p, hsa-miR-335-5p, hsa-miR-34a-5p, hsa-miR-3529-5p, hsa-miR-361-5p, hsa-miR-3617-5p, hsa-miR-362-3p, hsa-miR-3650, hsa-miR-3657, hsa-miR-3658, hsa-miR-3681-3p, hsa-miR-3689a-5p, hsa-miR-3689b-5p, hsa-miR-3689e, hsa-miR-3689f, hsa-miR-370-3p, hsa-miR-370-5p, hsa-miR-374a-5p, hsa-miR-374b-5p, hsa-miR-378a-5p,
hsa-miR-378g, hsa-miR-378j, hsa-miR-379-5p, hsa-miR-3926, hsa-miR-3941, hsa-miR-3944-5p, hsa-miR-410-3p, hsa-miR-425-5p, hsa-miR-4263, hsa-miR-4266, hsa-miR-4267, hsa-miR-4276, hsa-miR-4302, hsa-miR-4306, hsa-miR-4314, hsa-miR-4435, hsa-miR-4451, hsa-miR-4467, hsa-miR-4469, hsa-miR-4474-3p, hsa-miR-4474-5p, hsa-miR-4486, hsa-miR-4510, hsa-miR-4524a-3p, hsa-miR-4524b-3p,
hsa-miR-4640-3p, hsa-miR-4644, hsa-miR-4646-5p, hsa-miR-4650-3p, hsa-miR-4661-3p, hsa-miR-4669, hsa-miR-4689, hsa-miR-4697-3p, hsa-miR-4701-5p, hsa-miR-4704-3p, hsa-miR-4713-5p, hsa-miR-4720-3p, hsa-miR-4735-5p, hsa-miR-4747-5p, hsa-miR-4768-5p, hsa-miR-4779, hsa-miR-4782-5p, hsa-miR-4784, hsa-miR-4797-5p, hsa-miR-4804-3p, hsa-miR-484, hsa-miR-485-3p, hsa-miR-486-3p, hsa-miR-499a-5p, hsa-miR-5007-3p,
hsa-miR-500b-3p, hsa-miR-503-5p, hsa-miR-505-3p, hsa-miR-5088-3p, hsa-miR-512-3p, hsa-miR-516b-5p, hsa-miR-5189-3p, hsa-miR-5189-5p, hsa-miR-5190, hsa-miR-5193, hsa-miR-5196-3p, hsa-miR-5196-5p, hsa-miR-539-3p, hsa-miR-539-5p, hsa-miR-544a, hsa-miR-548a-3p, hsa-miR-548aj-5p, hsa-miR-548ar-3p, hsa-miR-548av-3p, hsa-miR-548aw, hsa-miR-548az-3p, hsa-miR-548e-3p, hsa-miR-548f-3p, hsa-miR-548f-5p, hsa-miR-548g-5p,
hsa-miR-548p, hsa-miR-548s, hsa-miR-548x-5p, hsa-miR-5582-3p, hsa-miR-5680, hsa-miR-5691, hsa-miR-5692a, hsa-miR-5705, hsa-miR-5706, hsa-miR-576-5p, hsa-miR-588, hsa-miR-590-5p, hsa-miR-593-3p, hsa-miR-603, hsa-miR-6071, hsa-miR-612, hsa-miR-6127, hsa-miR-6129, hsa-miR-6130, hsa-miR-6131, hsa-miR-6133, hsa-miR-615-3p, hsa-miR-619-5p, hsa-miR-627-3p, hsa-miR-636,
hsa-miR-641, hsa-miR-6506-5p, hsa-miR-6507-3p, hsa-miR-660-3p, hsa-miR-6731-5p, hsa-miR-6738-3p, hsa-miR-6749-3p, hsa-miR-6756-3p, hsa-miR-6758-5p, hsa-miR-6760-5p, hsa-miR-6770-3p, hsa-miR-6770-5p, hsa-miR-6773-3p, hsa-miR-6783-5p, hsa-miR-6805-3p, hsa-miR-6805-5p, hsa-miR-6817-3p, hsa-miR-6818-3p, hsa-miR-6820-5p, hsa-miR-6828-3p, hsa-miR-6832-3p, hsa-miR-6833-3p, hsa-miR-6838-3p, hsa-miR-6839-5p, hsa-miR-6844,
hsa-miR-6845-3p, hsa-miR-6856-5p, hsa-miR-6858-5p, hsa-miR-6860, hsa-miR-6868-3p, hsa-miR-6873-3p, hsa-miR-6873-5p, hsa-miR-6879-3p, hsa-miR-6888-3p, hsa-miR-6888-5p, hsa-miR-6893-3p, hsa-miR-6894-5p, hsa-miR-6895-3p, hsa-miR-7108-5p, hsa-miR-7110-3p, hsa-miR-7152-5p, hsa-miR-744-5p, hsa-miR-760, hsa-miR-766-3p, hsa-miR-767-3p, hsa-miR-7856-5p, hsa-miR-8073, hsa-miR-8079, hsa-miR-8080, hsa-miR-8085,
hsa-miR-8485, hsa-miR-877-5p, hsa-miR-935, hsa-miR-941

microRNA set: Renin-angiotensin system
